Phelan-McDermid syndrome
Xenopus laevis, Alliance of Genome Resources disease annotations

A chromosomal deletion syndrome that has material basis in a deletion, translocation, ring chromosome formation or other structural change of the terminal end of chromosome 22 in the 22q13 region or a disease-causing mutation of the SHANK3 gene and that is characterized by neonatal hypotonia, absent to severely delayed speech, global developmental delay, and minor dysmorphic facial features. Most cases of 22q13.3 deletion syndrome are not inherited with 20% of cases (autosomal dominant) inherited from a parent. The deletion occurs most often as a random event during the formation of reproductive cells (eggs or sperm) or in early fetal development.

Identifier: DOID:0080354
Synonyms: 22q13.3 deletion syndrome; 22q13 deletion syndrome; chromosome 22q13.3 deletion syndrome; monosomy 22q13; monosomy 22q13 syndrome; PHMDS
Parent terms: is a chromosomal deletion syndrome
Evidence codes: IEA electronic annotation

Associated genes (2):
- shank3.L (SH3 and multiple ankyrin repeat domains 3 L homeolog): implicated via orthology, IEA based on SHANK3 (Hsa)
- shank3.S (SH3 and multiple ankyrin repeat domains 3 S homeolog): implicated via orthology, IEA based on SHANK3 (Hsa)
